Transcription factor: SMB (AT1G79580) (part 4 of 4)
Species: Arabidopsis thaliana
Database: AGRIS AtRegNet

DAP-seq targets, PMID 27203113, continued:
AUR3, AUX1, AVA-P4, AXS2, AZG2, AZI1, B120, BAC2, BAG1, BAG2, BAG3, BAK1, BAM1, BAM2, BAM3, BAM4, BAM5, BAM6, BAN, BAP2, BARS1, BAS, BAS1, BASS2, BAT1,
BAT5, BB, BBD1, BBM, BBX10, BBX12, BBX15, BBX16, BBX21, BBX26, BBX28, BBX31, BBX9, BCA3, BCA4, BCAT-1, BCAT-2, BCAT7, BCCP2, BCDH BETA1, BCS1, BEE1, BEE2, BEE3, BEH1,
BEH3, BEL1, BEL10, BET9, BG3, BG5, BGAL1, BGAL10, BGAL12, BGAL14, BGAL15, BGAL16, BGAL17, BGAL4, BGAL5, BGAL7, BGAL9, BGL2, BGLU1, BGLU10, BGLU15, BGLU16, BGLU18, BGLU2, BGLU22,
BGLU24, BGLU27, BGLU29, BGLU3, BGLU31, BGLU40, BGLU41, BGLU43, BGLU46, BGLU47, BGLU5, BGLU6, BGLU7, BGLU9, bHLH071, BHLH100, BHLH101, BHLH32, bHLH38, bHLH39, BHLH92, BI1, BIG, BIGYIN, BIN2,
BIO1, BIP3, BIR6, BKI1, BLH1, BLH11, BLH2, BLH3, BLH4, BLH5, BLH8, BLOS1, BLT, BME3, BMY2, BNQ2, BOA, BOB1, BON1, BON2, BON3, BOP1, BOR5, BPC6, BPG2,
BPM1, BPS1, BPS3, BR6OX1, BR6OX2, BRCC36B, BRG1, BRG2, BRG3, BRH1, BRI1, BRIZ2, BRK1, BRL2, BRS1, BRX-LIKE3, BRXL1, BRXL4, BSK1, BSK11, BSK2, BSK5, BSL2, BSU1, BT1,
BT3, BT4, BTS, BUB3.1, BUBR1, BUD2, BXL1, BXL2, BXL3, bZIP, bZIP1, BZIP25, BZIP27, bZIP3, bZIP4, bZIP42, bZIP43, BZIP49, bZIP52, BZIP53, BZIP60, bZIP68, bZIP7, BZO1, c-NAD-MDH3,
C/VIF1, C2, C4H, CA2, CAB2, CAB3, CAC1, CAC2, CAD1, CAD5, CAD9, CAF1, CAF1a, CAF1b, CAK4, CALS5, CalS7, CAM3, CAM8, CAMS1, CAN, Cand1, Cand6, Cand8, CAO,
CAS1, CASP2, CASP5, CAT1, CAT2, CAT3, CAT4, CAT9, CAX1, CAX2, CAX3, CAX4, CAX5, CAX6, CAX7, CAX9, CB5-C, CB5-E, CBF2, CBL, CBL2, CBL3, CBL6, CBL7, CBL8,
CBL9, CBSX3, CBSX4, CBSX5, CBSX6, CCD7, CCD8, CcdA, CCH, CCL, CCoAOMT1, CCP2, CCR1, CCR2, CCR3, CCT, CCT2, CCX4, CDC20.1, CDC20.5, cdc2cAt, CDEF1, CDG1, CDI, CDKB2;1,
CDKC;1, CDPK2, CDPMEK, CDR1, CDS4, CDS5, CDSP32, CDT1B, CEF, CEL3, CEL5, CEN2, CEP2, CEP3, CER1, CER10, CER2, CER3, CER7, CERK1, CES101, CESA1, CESA10, CESA2, CESA4,
CESA5, CESA6, CESA9, CF9, CFM3A, CH1, CHAT, CHC1, CHI, ChiC, CHIL, CHL, ChlAKR, CHLI1, CHLM, CHR1, CHR34, CHR38, CHR42, CHX10, CHX11, CHX12, CHX14, CHX15, CHX17,
CHX2, CHX20, CHX24, CHX25, CHX27, chx28, CHX3, CHX6A, CHX9, CIB1, cICDH, CID10, CID11, CID12, CID3, CID4, CID7, CID9, CIL, CINV1, CIP1, CIP111, CIP4.1, CIP8, CIPK1,
CIPK16, CIPK17, CIPK18, CIPK19, CIPK20, CIPK21, CIPK22, CIPK23, CIPK25, CIPK26, CIPK3, CIPK4, CIPK7, CIPK9, CK1, CKA1, CKA2, CKB3, CKB4, CKI1, ckl12, CKL2, CKL6, ckl7, CKX5,
CLC-A, CLC-C, CLC2, CLE1, CLE10, CLE11, CLE12, CLE14, CLE16, CLE18, CLE2, CLE20, CLE22, CLE25, CLE26, CLE4, CLE41, CLE44, CLE7, CLE9, CLF, CLH2, CLL1, CLL2, CLPB2,
CLPB3, CLPC1, CLPP4, CLPR4, CLPS5, CLT3, CLV1, CLV3, CML30, CML38, CML42, CML43, CMPG1, CMT3, CNBT1, CNGC15, CNGC16, CNGC17, CNGC18, CNGC19, CNGC4, CNGC7, CNGC8, CNI1, COB,
COBL10, COBL11, COBL2, COBL5, COBL8, COL2, COL5, COP1, COPT3, COPT5, COQ3, COR27, COR413-PM1, COW1, CP1, CP12-2, CP31B, CPB, CPFTSY, CPK14, CPK16, CPK17, CPK18, CPK19, CPK24,
CPK25, CPK26, CPK27, CPK29, CPK31, CPK5, CPL1, CPL2, CPL5, CPNIFS, CPR5, CPSF100, CPSF160, cPT4, cPT8, cPT9, CPZ, CR88, CRCK2, CRD1, CRF1, CRF10, CRF11, CRF3, CRF4,
CRF6, CRF7, CRF9, CRH1, CRK, CRK10, CRK11, CRK12, CRK13, CRK14, CRK16, CRK18, CRK23, CRK24, CRK25, CRK27, CRK3, CRK30, CRK31, CRK32, CRK36, CRK37, CRK38, CRK40, CRK41,
CRK42, CRK5, CRK7, CRK8, CRL, CRP4, CRR2, CRR4, CRR7, CRT1, CRT1b, CRTISO, CRY2, CSA1, CSD1, CSD2, CSD3, CSI1, CSK, CSLA02, CSLA07, CSLB01, CSLB02, CSLB03, CSLB06,
CSLC04, CSLD6, CSLE1, CSLG1, CSLG2, CSLG3, CSTF64, CSTF77, CSY1, CSY2, CSY5, CTEXP, CTF2A, CTF2B, CTL2, CuAO1, CUC2, CVP2, CW14, CW7, CW9, cwINV4, CWINV5, cwINV6, CXE12,
CXE16, CXE18, CXE20, CXE5, CXXS2, CYC1BAT, CYCA1;2, CYCA2;4, CYCA3;3, CYCB1;4, CYCB2;1, CYCB2;3, CYCB3;1, CYCD1;1, CYCD4;1, CYCD5;1, CYCD6;1, CYCD7;1, CYCH;1, CYCJ18, CYCP1;1, cycp3;1, CYCP4;1, CYCP4;3, CYCT1;1,
CYP51G1, CYP51G2, CYP702A1, CYP702A2, CYP702A3, CYP702A4P, CYP704A1, CYP704B1, CYP705A12, CYP705A16, CYP705A2, CYP705A21, CYP705A24, CYP705A28, CYP705A3, CYP705A33, CYP705A4, CYP706A1, CYP706A2, CYP707A1, CYP707A2, CYP707A3, CYP707A4, CYP708A1, CYP708A3,
CYP709B1, CYP709B2, CYP709B3, CYP710A1, CYP710A2, CYP710A3, CYP711A1, CYP712A2, CYP714A2, CYP718, CYP71A12, CYP71A13, CYP71A23, CYP71A25, CYP71B10, CYP71B11, CYP71B13, CYP71B14, CYP71B16, CYP71B2, CYP71B21, CYP71B23, CYP71B24, CYP71B25, CYP71B26,
CYP71B27, CYP71B3, CYP71B32, CYP71B33, CYP71B34, CYP71B36, CYP71B37, CYP71B38, CYP71B4, CYP71B5, CYP71B8, CYP71B9, CYP72A14, CYP72A8, CYP735A1, CYP735A2, CYP76C1, CYP76C2, CYP76C3, CYP76C4, CYP76C5, CYP76C6, CYP76G1, CYP77A4, CYP77A5P,
CYP78A10, CYP78A5, CYP78A6, CYP78A7, CYP78A9, CYP79A4P, CYP79C1, CYP79C2, CYP81D1, CYP81D11, CYP81D2, CYP81D3, CYP81D4, CYP81D5, CYP81D6, CYP81D8, CYP81G1, CYP82C2, CYP82C3, CYP82C4, CYP82F1, CYP83A1, CYP83B1, CYP86A1, CYP86A2,
CYP86A4, CYP86C1, CYP86C2, CYP86C3, CYP87A2, CYP88A3, CYP89A2, CYP89A6, CYP89A7, CYP89A9, CYP94B1, CYP94B2, CYP94C1, CYP94D1, CYP94D2, CYP96A1, CYP96A10, CYP96A11, CYP96A12, CYP96A14P, CYP96A15, CYP96A2, CYP96A3, CYP96A4, CYP96A7,
CYP98A3, CYP98A9, CYSA, CYSB, CYSD1, CYT1, CYTC6A, CZF1, D27, D2HGDH, DA1, DAA1, DAF1, DAN1, DAR2, DAR3, DAR4, DAR5, DAR7, DAW1, DAZ1, DAZ2, DBE1, DBP1, DBR1,
DCF, DCL1, DCL4, DCP1, DCP5-L, DDF1, ddf2, DEAR2, DEG1, DEG3, DEG5, DEK1, delta-ADR, DELTA-TIP, DEP, DET2, DFB, DFC, DFR, DG1, DGAT3, DGK3, DGK4, DGK6, DGL,
DGR1, DGS1, DI21, DIM1B, DIN10, DIN11, DIN9, DIR6, DIS1, DIS2, DiT1, DiT2.2, DJ1A, DL1, DL1C, DL3, DLAH, DML1, DML2, DML3, DMP1, DMP7, DMR6, DMS11, DOF1,
DOF2, DOF4.3, DOF4.7, DOF6, DOGT1, DOT5, DOX1, DPA4, DPB, DPB2, DPE2, DR4, DREB19, DREB26, DREB2A, DREB2C, DRH1, DRIP2, DRM3, DRP4A, DRP4B, DRP4C, DRP4D, DRP5A, DRS1,
DRT101, DSEL, DTX35, DUF2, DUF7, DUR, DUT1, DWA3, DWF4, DWF5, DXPS1, DYL1, DYT1, E13L3, EB1C, EBF2, EBS, EBS1, EBS3, EC1.2, EC1.3, EC1.4, ECA2, ECA3, ECA4,
ECH2, ECHIA, ECS1, ECT6, ECT8, EDA1, EDA11, EDA12, EDA14, EDA16, EDA18, EDA2, EDA24, EDA30, EDA31, EDA35, EDA36, EDA5, EDA6, EDA7, EDF3, EDL2, EDS5, EFE, EFS,
EGL3, EGY1, EGY2, EHD2, EICBP.B, EIF2 GAMMA, EIF3E, EIF4A-2, EIF4A1, eIF6B, EIL2, EIN2, ELC-Like, ELF3, ELF4-L1, ELF5, ELF5A-3, ELF7, ELF8, ELF9, ELIP1, ELP, ELP6, EM1, EMB1025,
EMB1030, emb1138, emb1187, emb1220, emb1273, EMB1290, emb1345, emb1381, EMB1467, emb1579, EMB1674, EMB1691, EMB1865, EMB1895, EMB1923, emb1967, emb1997, emb2076, EMB2083, EMB2107, emb2170, emb2191, emb2204, EMB2217, EMB2271,
emb2386, emb2410, EMB2423, emb2444, EMB2729, EMB2730, emb2731, emb2734, emb2737, emb2746, EMB2754, EMB2756, EMB2758, EMB2759, EMB2762, EMB2771, EMB2785, EMB2786, EMB3012, EMB3113, EMB3123, EMB3126, EMB3135, EMB3137, EMB506,
EMB93, EMB976, EME1B, EMF1, EMF2, EML4, EMS1, ENA, ENDO5, ENODL14, ENODL16, ENODL18, ENODL19, ENODL2, ENODL20, ENODL3, ENODL4, ENODL5, ENODL9, EPF2, EPR1, ERA1, ERCC1, ERD1, ERD2,
ERD5, ERD7, ERD9, ERF-1, ERF104, ERF110, ERF12, ERF15, ERF2, ERF3, ERF53, ERF6, ERF7, ERF71, ERF8, ERF9, ERG28, ERH3, ERL1, ERL2, ERO1, ERO2, Erv1, ESC, ESE3,
ESK1, ESL1, ESM1, ESP, ESP3, ETG1, ETP2, ETR2, ETT, EULS3, EXL2, EXL6, EXL7, EXLA1, EXLA3, EXLB1, EXO70A2, EXO70A3, EXO70B2, EXO70C2, EXO70D2, EXO70D3, EXO70E1, EXO70F1, EXO70H1,
EXO70H3, EXO70H4, EXO70H5, EXO70H8, EXPA1, EXPA10, EXPA11, EXPA12, EXPA14, EXPA15, EXPA16, EXPA17, EXPA19, EXPA4, EXPA5, EXPA6, EXPA9, EXPB2, EXPB4, EXT13, F8H, FAB1, FAB1B, FAB1D, FAC19,
FACE2, FAD2, FAD3, FAF1, FAF2, FAF3, FAH1, FANCM, FAO3, FAP1, FAR1, FAR4, FAR5, FAR6, FAR7, FAR8, FAS1, FASS, FATB, FBA2, FBA4, FBA5, FBA8, FBD1, FBH4,
FBP7, FBS2, FBS3, FC2, FD, FD1, FdC2, FDH, FDM3, FED A, FEI1, FER, FER2, FER3, FEZ, FH3, FH4, Fh5, FHL, FHY1, FIB2, FIB4, FIE, FIM1, FIS1B,
FKBP13, FKBP53, FKD1, FLA1, FLA12, FLA17, FLA18, FLA2, FLA21, FLA6, FLA7, FLA9, FLP, FLP1, FLS2, FLS3, FLS5, FLS6, FMA, FMO GS-OX3, FMO GS-OX4, FNR1, FNR2, FOLB2, FP3,
FPF1, FPS2, FQR1, FRA1, FRA3, FRB1, FRD3, FRK1, FRO1, FRO2, FRO3, FRO5, FRO7, FRO8, FRS3, FRS6, FRS7, FRS8, FRU, FRUCT5, FTA, FTIP1, FTRA1, FTSH1, FTSH11,
FTSH6, FTSZ1-1, FTSZ2-2, FUC1, FUC95A, FUM1, FUM2, FUR1, FUS12, FUS3, FUS5, FUT10, FUT11, FUT4, FUT8, FXG1, FY, FYPP1, FYPP3, FZR2, G18E, G18F, G3Pp1, G3Pp2, G3Pp3,
G3Pp4, G4, GA1, GA20OX1, GA20OX3, GA20OX4, GA2OX4, GA2OX5, GA2OX6, GA3OX1, GA3OX2, GAD5, GAE3, GAE4, GAE6, GAF1, GAI, GALK, GALS2, GALS3, GAMMA CAL2, GAMMA-TIP, GAMMA-VPE, GAMT1, GAPB,
GASA2, GASA6, GATA1, GATA12, GATA13, GATA14, GATA16, GATA19, GATA2, GATA20, GATA23, GATA27, GATA4, GATA5, GATA6, GATA9, GATB, GATL10, GATL3, GATL7, GAUT10, GAUT12, GAUT14, GAUT2, GAUT7,
GBF1, GBF3, GBF6, GC1, GCD1, GCL2, GCP1, GCP4, GCT, GDAP1, GDC1, GDH1, GDI, GDI1, GDPD2, GDPD3, GDU1, GDU2, GDU3, GDU4, GEA6, GER1, GER3, GEX2, GEX3,
GFA2, GGH3, GGP1, GGP3, GGPS2, GGPS4, GGR, GGT2, GGT3, GH3.1, GH3.17, GH3.4, GH9A1, GH9B11, GH9B12, GH9B14, GH9B15, GH9B16, GH9B17, GH9B18, GH9B5, GH9C2, GH9C3, GHR1, GHS1,
GIF2, GIK, GILP, GIP1, GIP2, GIS, GK-1, GL2, GL3, GlcNAc1pUT1, GlcNAc1pUT2, GLDP2, GLE1, GLIP1, GLIP5, GLIP6, GLK2, GLL22, GLN1.3, GLN1;4, GLP10, GLP4, GLP5, GLP6, GLP9,
GLR1.1, GLR1.3, GLR2.3, GLR2.4, GLR2.7, GLR2.8, GLR2.9, GLR3.4, GLR3.5, GLT1, GLTP1, GLTP2, GLTP3, GLU1, GLU2, GLX2-4, GLYI7, GLYI8, GNA1, GNL1, GOA, GolS1, GolS4, GONST2, GORK,
GP ALPHA 1, GPAT1, GPAT4, GPAT5, GPAT6, GPAT8, GPK1, GPT, GPT2, GPX2, GPX4, GPX6, GPX8, GR-RBP1, GR-RBP5, GRF11, GRF12, GRF2, GRF5, GRF6, GRF9, GRL, GRP-3, GRP17, GRP19,
GRP2B, GRP4, GRP5, GRP9, GRXC1, GRXC2, GRXS13, GRXS17, GS2, GSL04, GSL09, GSL10, GSL11, GSNAP, GSO1, GSO2, GSR2, GSTF12, GSTF4, GSTF6, GSTF7, GSTT1, GSTU11, GSTU12, GSTU14,
GSTU18, GSTU2, GSTU20, GSTU22, GSTU23, GSTU25, GSTU4, GSTU5, GT13, GT18, GT2, GT72B1, GTE2, GTG2, GTL1, GTR1, GTR2, GulLO3, GulLO6, GulLO7, GUN1, GUS1, GUS2, GUT1, GUT15,
GUT2, GXM2, GXM3, GXMT1, HA2, HA6, HA7, HA8, HAB1, HAC1, HAC12, HAC5, HAG1, HAI1, HAI3, HAK5, HAM1, HAM2, HAOX1, HAP13, HAP2, HAT14, HAT2, HAT22, HB-1,
HB-12, HB-3, HB-7, HB-8, HB1, HB16, HB18, HB2, HB21, HB22, HB23, HB24, HB25, HB30, HB31, HB34, HB4, HB40, HB5, HB51, HBI1, HBT, HCA2, HCC1, HCD1,
HCEF1, HCF106, HCF136, HCF152, HCF173, HCF244, HCT, HDA05, HDA08, HDA18, HDA7, HDA9, HDG1, HDG10, HDG11, HDG2, HDG4, HDG7, HDS, HEC2, HEC3, HEMA2, HEMA3, hemb2, hemf2,
HEN2, HEXO3, HFR1, HGL1, HGO, HHP1, HHP2, HIK, HINT 2, HINT3, HINT4, HIPP20, HIPP21, HIPP25, HIPP27, HIR1, HIR2, HIS1-3, HIS4, HISN6B, HK1, HK5, HKL3, HKT1, HL,
HLS1, HMA2, HMA3, HMA4, HMA5, HMGB3, HMGS, HMT-1, HMT3, HO4, HOG1, HOL2, HOL3, HON4, Hop3, HOS3-1, HP6, HPL1, HPT1, HRB1, HRD, HRS1, HS1, HSBP, HSD2,
HSD3, HSD5, HSD6, HSF3, HSF4, HSFA3, HSFA6A, HSFA7A, HSFA9, HSFB2A, HSFB3, HSFB4, HSFC1, HSL1, HSP17.4, HSP18.2, HSP70, Hsp81.4, HSP90.1, HT1, HTA13, HTA6, HTA7, HTB2, HTB9,
HUB2, HVA22A, HVA22B, HVA22G, HVA22J, HWI1, HWS, HXK1, HXK3, HYH, IAA1, IAA10, IAA11, IAA14, IAA18, IAA19, IAA2, IAA20, IAA29, IAA30, IAA31, IAA33, IAA9, IAGLU, IAMT1,
IAR3, IAR4, IBH1, IBR1, IBR5, ICE1, ICK1, ICK3, ICK5, ICK6, ICME-LIKE2, ICR1, ICU2, IDA, IDD11, IDD14, IDD16, IDD2, IDD4, IDD5, IDH-V, IDH1, IDL3, IDL4, IGMT1,
IGMT2, IGMT4, IGMT5, IKU2, ILL5, ILP1, ILR1, ILR2, ILR3, IMD1, IMPA-2, IMPA-5, IMPA-8, IMS1, IMS2, INP1, INV-E, IOS1, IP5PII, IPK1, IPMI2, IPS1, IPT2, IPT5, IPT7,
IQD10, IQD12, IQD13, iqd15, iqd17, IQD18, IQD19, iqd2, IQD20, IQD25, IQD26, IQD3, IQD30, iqd32, IQD5, IREG2, IRT1, IRT3, IRX1, IRX12, IRX14, IRX15, IRX15-L, IRX3, IRX6,
IRX9, ISA1, ISI1, ISU1, ISU2, J11, J20, J8, JAC1, JAG, JAL23, JAL34, JAR1, JAZ3, JAZ4, JAZ5, JAZ6, JAZ7, JAZ8, JMJ14, JMT, JOSL, JP630, JRG21, KAC1,
KAC2, KAK, KAN, KAT1, KAT2, KAT5, KCO6, KCR2, KCS1, KCS10, KCS12, KCS15, KCS19, KCS5, KCS6, KCS8, KCS9, KEA2, KEA3, KEA4, KEG, KEU, KICP-02, KINESIN-12B, KINESIN-13A,
KIPK, KIS, KLCR1, KLCR2, KLCR3, KNAT1, KNAT3, KNAT4, KNAT7, KNU, KOB1, KOR2, KP1, KPL, KRP2, KRP6, KT1, KT2/3, KTI1, KUF1, KUP5, LAC11, LAC12, LAC16, LAC17,
LAC3, LAC7, LAC8, LACS2, LAF1, LAG13, LAP3, LARP1a, LARP6a, LARP6c, LAS, LAS1, LATE, LAX1, LAX3, LAZ1, LBA1, LBD10, LBD11, LBD15, LBD18, LBD25, LBD27, LBD37, LBD38,
LBD7, LCB1, LCBK1, LCL1, LCR, LCR11, LCR15, LCR16, LCR18, LCR19, LCR2, LCR29, LCR31, LCR32, LCR35, LCR42, LCR49, LCR5, LCR50, LCR54, LCR55, LCR56, LCR6, LCR60, LCR67,
LCR71, LCR76, LCR80, LCV2, LCV3, LEC2, LECRKA4.1, LECRKA4.2, LECRKA4.3, LEJ1, LEJ2, LEP, LFR, LHCA2, LHCA4, LHCB2.1, LHCB2.2, LHCB2.3, LHCB3, LHCB4.3, LHT2, LHT7, LHY, LIF2, LigB,
LIN2, LIP1, LIS, LLG1, LOG2, LOG3, LOG4, LOG5, LOG6, LOG8, LOG9, LOH1, LON3, LON4, LOV1, LOX1, LOX3, LOX4, LOX5, LOX6, LPA19, LPA2, LPAT3, LPAT4, LPLAT2,
LPP3, LPP4, LPPepsilon1, LPR1, LPR2, LpxD1, LpxD2, LpxK, LQY1, LRE, LrgB, LRL3, LRR XI-23, LRX1, LRX2, LSF1, LSH10, LSH3, LSH4, LSH9, LSM2, LSU2, LSU4, LTA2, LTA3,
LTI65, LTI78, LTL1, LTP12, LTP2, LTP4, LTP5, LTPG2, LUG, LUL2, LUP1, LUP5, LURP1, LYK2, LYK3, LYK4, LZF1, M10, M17, MAA3, MAC5C, MAD1, MAF3, MAF5, MAK10,
MAKR1, MAKR4, MAKR6, MAMI, MAN1, MAP18, MAP2B, MAP65-5, MAP65-8, MAP65-9, MAPKKK15, MAPKKK16, MAPKKK17, MAPKKK18, MAPKKK20, MAPKKK5, MAPKKK9, MAPR3, MAT3, MBD1, MBD3, MBD7, MBD9, MBF1A, MBF1C,
MBP1, MC4, MC5, MC6, MC8, MC9, MCA1, MCA2, MCCA, MCM5, MCM9, MCT1, MDH, MDHAR, MDO1, MDP40, MEA, MEB1, MEB2, MED19A, MEE13, MEE14, MEE16, MEE20, MEE23,
MEE26, MEE27, MEE29, MEE3, MEE32, MEE44, MEE48, MEE51, MEE55, MEE57, MEE62, MEE66, MEE8, MEF18, MEF20, MEI1, MEMB12, MES1, MES10, MES11, MES17, MES18, MES19, MES3, MES6,
MES9, MFDX2, MGH3, MGL, MGP, MGP4, MGT5, MHK, MIF3, MIM, MIOX2, MIOX4, MIOX5, MIPS1, MIPS2, MIR156h, MIR157b, MIR157d, MIR159a, MIR160a, MIR160c, MIR164a, MIR164b, MIR164c, MIR165b,
MIR166d, MIR167c, MIR167d, MIR169b, MIR169h, MIR171c, MIR172b, MIR172d, MIR173, MIR2111b, MIR319a, MIR390a, MIR393a, MIR393b, MIR397a, MIR399a, MIR399c, MIR406, MIR416, MIR418, MIR773a, MIR776, MIR777, MIR779, MIR822,
MIR823, MIR827, MIR830, MIR834, MIR837, MIR838, MIR847, MIR851, MIR858a, MIR860, MIR864, MIR868, MIS12, MIZ1, MKK10, MKK3, MKK7, MKK8, ML1, ML4, MLO13, MLO15, MLO2, MLO9, MLP-300B,
MMD1, MMP, MMZ2, MNS3, MOP10, MORF4, MORF6, MOS14, MOS4, MOT1, MP, MPK1, MPK12, MPK14, MPK16, MPK17, MPK19, MPK20, MPK5, MPK7, MPK9, MPL1, MRE11, MRH1, MRH6,
MRL7, MRLK, MRN1, MRPL11, MS2, MSL3, MSL4, MSL5, MSL6, MSL9, MSR1, MSRB2, MSRB5, MSRB6, MSRB7, MSS1, MSS3, MST1, MT1C, MTK, MTM1, MTM2, MTPA1, MUB6, MUG2,
MUG7, MUM2, MUS81, MUTE, MYA1, MYB101, MYB102, MYB104, MYB107, MYB108, MYB112, MYB115, MYB119, MYB120, MYB121, MYB13, MYB14, MYB15, MYB16, MYB17, MYB19, MYB20, MYB22, MYB25, MYB26,
MYB28, MYB29, MYB30, MYB31, MYB32, MYB33, MYB34, MYB36, MYB39, MYB40, MYB45, MYB46, MYB48, MYB49, MYB4R1, MYB50, MYB51, MYB52, MYB53, MYB55, MYB56, MYB61, MYB64, MYB67, MYB68,
MYB7, MYB70, MYB72, MYB74, MYB76, MYB78, MYB79, MYB81, MYB83, MYB84, MYB85, MYB86, MYB9, MYB90, MYB94, MYB96, MYB97, MYB98, MYC2, MYR1, MYR2, NAC003, NAC004, NAC005, NAC006,
NAC007, NAC010, NAC011, NAC012, NAC014, NAC015, NAC016, NAC023, NAC024, NAC025, NAC028, NAC032, NAC036, NAC038, NAC041, NAC042, NAC045, NAC046, NAC047, NAC048, NAC049, NAC050, NAC052, NAC053, NAC057,
NAC058, NAC061, NAC064, NAC069, NAC070, NAC073, NAC074, NAC075, NAC076, NAC077, NAC083, NAC085, NAC086, NAC090, NAC093, NAC094, NAC095, NAC096, NAC097, NAC099, NAC100, NAC101, NAC103, NAC13, NAC2,
NAC3, NAC6, NADP-ME3, NAGS1, NAI2, NAKR1, NAKR3, NANA, NAP, NAP12, NAP1;3, NAP1;4, NAP7, NAPRT1, NAPRT2, NAS4, NAT7, NATA1, NBP35, NBR1, NCED2, NCED3, NCED4, NCED5, NCED6,
NCS1, NDA2, NDB1, NDB2, NDB3, NDB4, NDC1, NDF5, NdhT, NDL3, NDP1, NDT1, NEF1, NEK4, NEK6, Nek7, NERD, NET1C, NET2C, NET2D, NF-YA10, NF-YA2, NF-YA7, NF-YA8, NF-YB1,
NF-YB6, NF-YB7, NF-YB8, NF-YC7, NF-YC8, NFD1, NFD3, NFD4, NFD5, NFU5, NGA1, NHL1, NHL12, NHL25, NHL3, NHO1, NHX1, NHX2, NHX4, NHX6, NIA1, NIA2, NIC1, NIG, NIK2,
NIK3, NIMIN1, NIP1, NIP2, NIP5;1, NIT1, NIT2, NIT3, NIT4, NLA, NLM1, NMT1, NodGS, NOGC1, NOL, NOV, NOXY38, NP1, NPC3, NPC4, NPH3, NPQ4, NPR1, NPY3, NPY4,
NPY5, NRAMP2, NRAMP4, NRAMP6, NRP1, NRPA2, NRPB12, NRPB2, NRPB3, NRPB6B, NRPB8B, NRPD1A, NRPD2B, NRPE3B, NRPE5, NRT1.1, NRT1.6, NRT1.7, NRT1.8, NRT1:2, NRT2.2, NRT2.3, NRT2.4, NRT2.6, NSH3,
NSH4, NSH5, NSP2, NSP3, NSP4, NSP5, NTF2A, NTL, NTL8, NTMC2T6.2, NTRB, NTRC, NTT, NUC, NUC-L2, NUDT11, NUDT4, NUDT8, NUDT9, NUDX13, NUDX23, NYC1, OBE2, OBP1, OBP2,
OBP3, OBP4, OCT1, OCT3, OCT5, OCT6, OEP16-1, OEP16-3, OEP80, OFP1, OFP14, OFP17, OFP2, OFP3, OFP4, OFP6, OFP7, OFP8, OFP9, OLEO2, OLEO4, OPR1, OPR2, OPS, OPT2,
OPT3, OPT4, OPT5, OPT6, OPT7, OPT8, ORC3, ORC4, ORC5, ORP1A, ORP3C, ORP4A, OSB3, OSM34, OST1, OTP51, OTP70, OTP80, OTP81, OTP85, OTP87, OVA6, OXA1L, OXS2, OXS3,
OZF1, OZF2, OZS1, P1R3, p24delta5, P4H13, PA2, PA200, PAB1, PAB3, PAC1, PAD1, PAD3, PAD4, PAE1, PAE2, PAH2, PAHX, PAL1, PAL3, PAL4, PAM1, PANK2, PAO1, PAO3,
PAO5, PAP1, PAP10, PAP13, PAP14, PAP15, PAP16, PAP18, PAP22, PAP24, PAP25, PAP26, PAP28, PAP3, PAP6, PAP7, PAP8, PAP85, PAP9, PAPP2C, PAPS1, PAPS3, PARG2, PARP1, PAS2,
PAT1, PATL1, PBL1, PBP1, PBS1, PBS2, PC-MYB1, PCAP1, PCB2, PCFS4, PCK1, PCK2, PCNA2, PCR11, PCS2, PDAT, PDC3, PDE135, pde194, PDE247, PDE327, PDE329, PDE337, PDE345, PDF1.2c,
PDF1.5, PDF2, PDK, PDK1, PDLP1, PDLP2, PDLP3, PDLP4, PDLP7, PDS1, PDV2, PDX1.2, PE11, PEI1, PELPK2, PEN1, PEN2, PEN3, PEPR2, PER64, PERK10, PERK11, PERK14, PERK4, PERK7,
PERK8, PERK9, PES2, PETC, PEX11C, PEX14, PEX3-1, PEX5, PFA-DSP1, PFA-DSP3, PFA-DSP5, PFD6, PFI, PFK6, PFK7, PFT1, PG2, PGAZAT, PGGT-I, PGIP1, PGL1, PGL5, PGM3, PGP1, PGP10,
PGR5, PGR7, PGSIP1, PGSIP2, PGSIP3, PGSIP4, PGSIP7, PHB, PHB1, PHB4, PHB5, PHB6, PHE1, PHO1, PHO1;H1, PHOS32, PHOT1, Phox1, Phox3, Phox4, PHS1, PHS2, PHT1;4, PHT1;5, PHT1;6,
PHT1;7, PHT1;8, PHT1;9, PHT2;1, PHT3;2, PHYA, PHYE, PHYLLO, PI, PI-4KBETA2, PI4K GAMMA 1, PI4K GAMMA 7, PIA1, PID2, PIE1, PIF3, PIF4, PIF7, PIFI, PIL5, PIMT1, PIMT2, PIN3, PIN6, PIN8,
PIP1;5, PIP1B, PIP2;4, PIP3, PIP5K1, PIP5K2, PIP5K9, PIR121, PIRL1, PIRL2, PIRL4, PIRL6, PIRL8, PIRL9, PIS2, PKDM7D, PKR2, PKS1, PKS2, PKT4, PLA2-ALPHA, PLA2-GAMMA, PLC1, PLC2, PLC4,
PLDALPHA3, PLDBETA2, PLDDELTA, PLDEPSILON, PLDGAMMA1, PLDGAMMA3, PLDP2, PLIM2b, PLIM2c, PLL1, PLL2, PLL3, PLL4, PLL5, PLP4, PLP8, PLP9, PLPB, PLR1, PLT1, PLT2, PMAT1, PMAT2, PMD1, PMDH1,
PMDH2, PME1, PME5, PME61, PMEAMT, PMEPCRA, PMEPCRF, PMI1, PMI2, PMSR4, PMT1, PMT2, PMT6, PMZ, PNG1, PnsB1, PnsB2, PnsB5, PnsL1, PnsL2, POK, POK2, POLA3, POLD2, POLGAMMA2,
POLH, POP4, PORA, PORB, PP2-A11, PP2-A12, PP2-A13, PP2-A15, PP2-A3, PP2-A7, PP2-A8, PP2-B1, PP2-B14, PP2-B15, PP2-B2, PP2-B5, PP2-B8, PP2A, PP2A-4, PP2AA2, PP2C5, PPa1, PPa3, PPa4, PPa5,
PPAN, PPC4, PPD6, PPDK, PPOX, PPX1, PR1, PR4, PR5, PRA1.A3, PRA1.B3, PRA1.F1, PRA1.G2, PRA8, PRB1, PRF3, PRHA, PRK2A, PRK3, PRK5, PRK6, PRL1, PRMT10, PRMT6, PRN,
PROPEP5, PRORP1, ProT3, PRP1, PRP4, PRP40A, PRR9, PRS3, PRX52, PRXCA, PRXCB, PSAD-1, PSAE-1, PSAG, PSAH-1, PSAH2, PSAK, PSAT, PSB27, PSB28, PSBO1, PSBO2, PSBQ-2, PSBY, PSD2,
PSD3, PSI-P, PSK1, PSK2, PSK4, PSKR1, PSKR2, PSP, PSY1R, PTAC12, PTAC13, PTAC16, PTAC17, PTAC5, PTAC6, PTB1, PTB2, PTEN1, PTF1, PTL, PTR1, PTR2, PTR3, PTR5, PUB12,
PUB15, PUB17, PUB18, PUB19, PUB22, PUB23, PUB24, PUB25, PUB9, PUM10, PUM11, PUM13, PUM14, PUM15, PUM18, PUM19, PUM20, PUM21, PUM22, PUM7, PUM8, PUM9, PUMP1, PUP1, PUP19,
PUP2, PUP3, PUP6, PUR7, PUT2, PUX2, PUX3, PWD, PYD1, PYD4, PYK10, PYL2, PYL4, PYR1, QC, QRT3, QS, QUA1, QUA3, QWRF2, QWRF4, QWRF6, RAB28, RAB7A, RAB8,
RAB8C, RABA1c, RABA2c, RABA2D, RABA4B, RABC2A, RABG3B, RABG3d, RABG3E, RABH1a, RABH1c, RABH1e, RAC10, RAC2, RAD23D, RAD51B, RALF1, RALF23, RALFL16, RALFL19, RALFL24, RALFL29, RALFL30, RALFL32, RALFL33,
RALFL5, RALFL7, RALFL8, RAN-1, RAN1, RAN4, RAP2.1, RAP2.4, RAP2.6, RAP2.7, RAPTOR1, RARE1, RAS1, RAT5, RAV1, RAV2, RBCS1A, RBCS1B, RBCS2B, RBCS3B, RBE, RBK1, RBL, RBL1, RBL4,
RBOH F, RBOHA, RBP-DR1, RBP1, RCAR3, RCD1, RCI2A, RCI2B, RCI3, RCK, RD21A, RD22, RDM1, RDR1, RDR2, RDUF1, RECA3, RECQ4B, REM22, REME1, RER1B, REV, REV3, RFC1, RFC3,
RFO1, RFR1, RGD3, RGE1, RGF2, RGF3, RGF7, RGL2, RGL3, RGLG2, RGP2, RGP3, RGS1, RGTA2, RH1, RH36, RH8, RHA1, RHA2A, RHA3B, RHB1A, RHC1A, RHD1, RHD4, RHD6,
RHF2A, RHL1, RHL41, RHS12, RHS13, RHS14, RHS16, RHS18, RHS19, RIC10, RIC2, RIC3, RIC4, RIC5, RIE1, RING, RING1, RING1A, RIP2, RIP3, RIP4, RIP5, RIPK, RK2, RK3,
RKD2, RKD3, RKD4, RKL1, RKP, RL2, RL5, RL6, RLK, RLK1, RLM1, RLM3, RLP1, RLP11, RLP12, RLP15, RLP19, RLP2, RLP20, RLP21, RLP22, RLP23, RLP24, RLP26, RLP3,
RLP30, RLP31, RLP36, RLP37, RLP39, RLP40, RLP47, RLP48, RLP49, RLP5, RLP51, RLP52, RLP54, RLP55, RLP6, RLP7, RLP9, RLT2, RMA1, RMF, RMR1, RNR2A, RNS2, RNS3, ROC1,
ROD1, ROP1, ROP2, ROPGAP3, ROPGEF1, ROPGEF10, ROPGEF11, ROPGEF13, ROPGEF3, ROPGEF4, ROPGEF5, ROPGEF6, ROPGEF7, ROPGEF8, ROPGEF9, ROS3, ROT3, ROT4, ROXY1, RPA32B, RPB5E, RPC14, RPD1, RPI2, RPK1,
RPK2, RPL, RPL16B, RPL23AA, RPL24A, RPL34, RPM1, RPN13, RPN1A, RPN1B, RPP27, RPP5, RPS10B, RPS11-BETA, rps15ae, RPS4, RPS5B, RPS6, RPSAb, RR13, RR16, RR17, RR18, RR2, RR20,
RR21, RR24, RRA1, RRA2, RRA3, RRC1, RRF, RRP4, RRS1, RS2Z33, RS31, RS31a, RSH1, RSH3, RSL1, RSL4, RTFL1, RTFL10, RTFL11, RTFL15, RTFL18, RTFL19, RTFL2, RTFL20, RTFL3,
RTFL4, RTFL6, RTFL8, RTFL9, RTL1, RTL3, RTM2, RTM3, RTNLB13, RTNLB3, RUB3, RUG1, RUG2, RUG3, RUP1, RUP2, RUS6, RUXF, RVE1, RVE2, RWA1, RWA3, RWA4, RWP1, RXF12,
RXF26, S1P, S6K2, SAC51, SAD2, SADHU1-2, SADHU4-1, SADHU7-1, SAE2, SAG12, SAG13, SAG21, SAH7, SAL2, SAMBA, SAMC1, SARD1, SARK, SAT32, SAUR15, SAUR19, SAUR20, SAUR21, SAUR26, SAUR29,
SAUR36, SAUR9, SAY1, SBE2.2, SBP3, SBPASE, SBT1.3, SBT3.3, SBT4.12, SBT4.13, SBTI1.1, SCAMP3, SCAMP4, SCE1, SCI1, SCL1, SCL13, SCL14, SCL30, SCL33, SCN1, SCO1, SCP2, scpl10, scpl16,
scpl17, scpl18, scpl20, scpl23, scpl25, scpl28, scpl29, scpl30, SCPL32, scpl33, SCPL34, scpl38, scpl39, SCPL43, scpl44, SCPL45, scpl46, scpl48, SCPL51, SCPL7, SCRL13, SCRL14, SCRL20, SCRL23, SCRL26,
SCRL27, SCRL3, SCRL9, SCRM2, SCY1, SD3, SDD1, SDE3, SDG14, SDG16, SDG2, SDG21, SDG25, SDG29, SDG4, SDG40, SDH1-2, SDH2-3, SDH7, SDP1-LIKE, SDP6, SDR1, SDR2, SDR3, SEC,
SEC10, SEC15A, SEC1A, SEC1B, SEC22, SEC3A, SEC5A, SEC5B, SEC6, SECE1, SEF, SEH, SEH1H, SEOa, SEOR1, SEP4, SERAT1;1, SERAT2;1, SERAT2;2, SERK5, SEU, SEX1, SFH3, SFP1, SGR2,
SGR5, SGR9, SHA1, SHB1, SHH1, SHH2, SHL1, SHM1, SHM7, SHN1, SHOT1, SHP1, SHS1, SHT, SHV2, SHV3, SHW1, SHY2, SIB1, SIEL, SIG4, SIGA, SIM, SIP1, SIP1A,
SIP3, SIP4, SIS3, SK10, SK13, SK15, SK16, SK19, SK21, SK3, SK42, SK5, SK6, SK7, SK9, SKB1, SKD1, SKIP1, SKIP16, SKIP3, SKL1, SKOR, sks10, sks11, sks12,
sks13, sks14, sks15, sks16, sks18, sks3, sks4, sks5, SKS6, sks8, SKU5, SLAH1, SLAH2, SLOMO, SMAP2, smB, SMB, SmD3, SMG7, SMO1-1, SMT2, SNAP33, SNC1, SNG1, SNI1,
SnRK1.3, SNRK2-8, SNRK2.10, SNRK2.5, SNRK2.9, SNX2b, SNZ, SOB3, SOB5, SOBIR1, SOM, SON1, SOS2, SOS3, SOX, SP1L3, SP1L5, SPA1, SPCH, SPDS3, SPHK2, SPI, SPK1, SPL10, SPL12,
SPL14, SPL15, SPL2, SPL4, SPL5, SPL7, SPL9, SPO11-2, SPP, SPP1, SPPL1, SPPL2, SPPL5, SPR1, SPS1F, SPS2F, SPT, SQD2, SQE2, SQE3, SQP1, SQP2, SQS2, SR, SR1,
SRC2, SRF3, SRF4, SRF5, SRF7, SRFR1, SRG1, SRO1, SRO4, SRO5, SRP2, SRS, SRS2, SRS5, SRS7, SS2, SS3, SSI2, SSL1, SSL2, SSP, SSP4, ST2A, ST4A, ST4C,
STM, STP1, STP11, STP12, STP14, STP2, STP4, STP6, STRS1, STS, STY1, STY17, STY2, SUC1, SUC2, SUC5, SUC7, SUC9, SUE4, SULTR1;2, SULTR1;3, SULTR2;1, SULTR3;2, SULTR4;1, SUMO2,
SUP, SUS1, SUS2, SUS3, SUS4, SUS6, SUT2, SUT4, SUVH1, SUVH3, SUVH4, SUVH7, SUVH9, SUVR2, SUVR4, SVB, SVL2, SVL3, SVL4, SVL5, SVR1, SVR3, SWEET10, SWEET11, SWEET12,
SWEET2, SWEET3, SWEET7, SWEET8, SWEET9, SWI1, SYCO ARATH, SYD, SYN3, SYP112, SYP125, SYP131, SYP23, SYP31, SYP42, SYP52, SYP61, SYP72, SYP73, SYTB, SYTD, SZF1, TADA, TAF11, TAF11b,
TAF14, TAFII59, TAP38, TAPX, TAR2, TAS1B, TAS1C, TAS3, TAT3, TAT7, TBL1, TBL11, TBL12, TBL16, TBL19, TBL2, TBL20, TBL22, TBL24, TBL25, TBL26, TBL3, TBL33, TBL34, TBL37,
TBL38, TBL4, TBL42, TBL5, TBL8, TBL9, TBP1, TCH2, TCH4, TCP-1, TCP10, TCP12, TCP16, TCP20, TCP24, TCP4, TDR1, TDX, TED6, TES, TET13, TET14, TET16, TET3, TET4,
TET6, TET8, TET9, TGA1, TGA10, TGA6, TGA7, TGA9, TGG2, TGG3, TGH, TH8, THA1, THAS1, THFS, THH1, THO1, THO2, Tic20-IV, Tic22-III, Tic62, TIF3B1, TIFY7, TIFY8, TIL,
TIL2, TIM10, TIM17-1, TIM44-2, TIM50, TIM9, TIP1;3, TIP2, TIP4;1, TIP5;1, TIR1, TK1b, TKPR2, TLP-3, TLP1, TLP11, TLP3, TLP4, TLP5, TMAC2, TMK1, TMM, TMN6, TOC159, TOC33,
TOC64-V, TOC75-I, TOC75-III, Toc90, TOE3, TON1A, TOP1ALPHA, TOP1BETA, TOP3A, TOPP6, TOPP7, TOPP8, TOPP9, TPC1, TPI, TPK1, TPL, TPP2, TPPB, TPPC, TPPD, TPPF, TPPG, TPPH, TPPI,
TPPJ, TPR1, TPR12, TPR13, TPR14, TPR15, TPR16, TPR2, TPR4, TPR7, TPS04, TPS1, TPS10, TPS2, TPS21, TPS4, TPS7, TPS8, TPS9, TPX1, TPX2, TRA2, TRANS11, TRE1, TRFL1,
TRFL10, TRFL4, TRFL8, TRFL9, TRIP-1, TRM10, TRM12, TRM13, TRM14, TRM15, TRM22, TRM25, TRM27, TRM28, TRM3, TRM30, TRM34, TRM4, TRN2, TRP1, TRX2, TRX5, TRXF2, TRZ1, TSA1,
TSBtype2, TSD2, TSM1, TT10, TT12, TT4, TT5, TTA1, TTG2, TTL, TTL1, TTL2, TTL3, TTL4, TTN1, TTN5, TTN8, TUA2, TUA4, TUB1, TUB2, TUB6, TUB8, Tudor2, TXND9,
TZP, U1A, U2.3, U3D, U49.1, U6-26, U6-29, U60.2F, U6acat, UBA 2, UBC10, UBC11, UBC12, UBC16, UBC17, UBC18, UBC19, UBC20, UBC26, UBC29, UBC30, UBC33, UBC35, UBC5, UBC9,
UBP11, UBP12, UBP17, UBP18, UBP1B, UBP23, UBP25, UBP3, UBP5, UBP6, UBQ11, UBQ12, UBQ8, UBQ9, UCC2, UCC3, UCH1, UCL1, UCN, UCNL, UCP3, UDG4, UF3GT, UFO, UGD1,
UGD2, UGD3, UGE1, UGE2, UGE3, UGE5, UGP1, UGP2, UGP3, UGT71B5, UGT71B8, UGT71C2, UGT72E1, UGT72E2, UGT73B1, UGT73B3, UGT73B4, UGT73C2, UGT73C6, UGT73C7, UGT73D1, UGT74D1, UGT74E2, UGT74F1, UGT74F2,
UGT75B1, UGT75B2, UGT76C1, UGT76D1, UGT76E1, UGT78D3, UGT84A3, UGT84A4, UGT85A1, UGT85A2, UGT85A3, UGT85A7, UGT87A2, UGT89B1, UKL3, UKL5, ULI3, ULP1A, UMAMIT11, UMAMIT13, UMAMIT14, UMAMIT19, UMAMIT2, UMAMIT20, UMAMIT21,
UMAMIT22, UMAMIT25, UMAMIT27, UMAMIT28, UMAMIT29, UMAMIT30, UMAMIT32, UMAMIT33, UMAMIT34, UMAMIT35, UMAMIT36, UMAMIT41, UMAMIT42, UMAMIT8, UNE12, UNE14, UNE17, UNE9, UPB1, UPI, UPL1, UPL4, UPL5, UPL6, UPS1,
UPS4, URH1, URH2, USP, USPL1, UTR6, UTr7, UVR3, UXS3, UXS4, UXS5, UXS6, VAB1, VAB2, VAG2, VAMP712, VAMP721, VAP27-1, VATG3, VCL1, VDAC5, VDD, VEL1, VEL2, VEP1,
VFB2, VHA-A, VHA-A2, VHA-E2, VIM1, VIT1, VLN1, VLN2, VLN3, VND1, VND7, VOZ1, VOZ2, VPS2.3, VPS20.1, VPS24.2, VPS26A, VPS35A, VPS35C, VPS46.1, VPS9B, VRN1, VSR1, VSR2, VSR4,
VSR6, VTE5, WAG1, WAG2, WAK2, WAK3, WAK4, WAKL1, WAKL5, WAKL6, WAT1, WAVE2, WAVH1, WES1, WHY1, WIH1, WIH3, WIP3, WLIM1, WLIM2b, WNK1, WNK2, WNK5, WNK9, WOX10,
WOX11, WOX12, WOX14, WOX2, WOX4, WOX5, WOX7, WPP1, WPP3, WR3, WRKY10, WRKY11, WRKY12, WRKY17, WRKY22, WRKY23, WRKY25, WRKY26, WRKY27, WRKY29, WRKY3, WRKY31, WRKY33, WRKY40, WRKY47,
WRKY48, WRKY49, WRKY50, WRKY51, WRKY53, WRKY57, WRKY58, WRKY61, WRKY67, WRKY71, WRKY75, WRKY8, WRKY9, WUS, WVD2, XBAT31, XBAT34, XCP2, XDH1, XDH2, XEG113, XERICO, XERO1, XIA, XIC,
XID, XIE, XIF, XIG, XIH, XIJ, XIP1, XLG1, XLG2, XND1, XPB1, XPB2, XPO1A, XRN2, XRN4, XSP1, XT1, XTH10, XTH11, XTH14, XTH16, XTH18, XTH20, XTH21, XTH24,
XTH26, XTH3, XTH31, XTH32, XTH33, XTH4, XTH9, XW6, XXT4, XYL1, XYL4, XYP2, YAB2, YKT61, YLS5, YSL1, YSL2, YSL3, YSL7, YUC1, YUC11, YUC2, YUC3, YUC4, YUC5,
YUC6, YUC7, YUC8, YUC9, ZAC, ZAT11, ZAT6, ZAT7, ZCF125, ZF1, ZF14, ZF2, ZFN1, ZFN2, ZFN3, ZFP10, ZFP4, ZFP8, ZIFL2, ZIP3, ZIP4, ZIP5, ZIP7, ZPR2, ZW18,
ZW2, ZW9
